# postsynaptic endosome membrane

Organism: Bos taurus
Source: Gene Ontology annotations
Aspect: cellular component
Evidence codes: IEA electronic annotation

The lipid bilayer surrounding a postsynaptic endosome.

Genes annotated directly (1):
- MKLN1 (muskelin 1): is active in, IEA

Further genes annotated to more specific terms (1):
- AKAP5 (A-kinase anchoring protein 5)

Identifier: GO:0098895
Parent terms: is a endosome membrane; part of postsynaptic endosome
Child terms with annotated genes: postsynaptic recycling endosome membrane (1)
